# hereditary Wilms' tumor

Organism: Xenopus tropicalis
Source: Alliance of Genome Resources disease annotations
Evidence codes: IEA electronic annotation

A nephroblastoma that results in either bilateral disease or a family history of Wilms' tumour.

Associated genes (1):
- trim28 (tripartite motif containing 28): implicated via orthology, IEA based on TRIM28 (Hsa)

Identifier: DOID:5183
Synonyms: hereditary Wilms' tumour; WT1
Parent terms: is a nephroblastoma
